Pancreatic cancer
Mus musculus, miEAA, KEGG mature

microRNAs (200):
mmu-let-7b-5p mmu-miR-101a-3p mmu-miR-103-3p mmu-miR-106a-5p mmu-miR-106b-5p mmu-miR-107-3p mmu-miR-10a-5p mmu-miR-10b-5p mmu-miR-1192 mmu-miR-1195 mmu-miR-1199-5p mmu-miR-122-5p mmu-miR-124-3p mmu-miR-125a-5p mmu-miR-125b-5p mmu-miR-126a-3p mmu-miR-126a-5p mmu-miR-128-3p mmu-miR-129-5p mmu-miR-130b-3p mmu-miR-133a-3p mmu-miR-136-5p mmu-miR-138-5p mmu-miR-140-3p mmu-miR-140-5p
mmu-miR-141-3p mmu-miR-143-3p mmu-miR-145a-5p mmu-miR-146a-5p mmu-miR-146b-5p mmu-miR-149-5p mmu-miR-150-5p mmu-miR-151-5p mmu-miR-155-5p mmu-miR-15a-5p mmu-miR-16-5p mmu-miR-17-3p mmu-miR-17-5p mmu-miR-181a-5p mmu-miR-181b-5p mmu-miR-182-5p mmu-miR-188-5p mmu-miR-1897-5p mmu-miR-18a-5p mmu-miR-18b-5p mmu-miR-1955-3p mmu-miR-1958 mmu-miR-195a-5p mmu-miR-196a-5p mmu-miR-196b-5p
mmu-miR-1983 mmu-miR-199a-3p mmu-miR-199a-5p mmu-miR-19b-3p mmu-miR-1a-3p mmu-miR-1b-5p mmu-miR-200a-3p mmu-miR-203-3p mmu-miR-208a-3p mmu-miR-208a-5p mmu-miR-208b-3p mmu-miR-20a-5p mmu-miR-20b-5p mmu-miR-2136 mmu-miR-214-3p mmu-miR-2183 mmu-miR-21a-5p mmu-miR-223-3p mmu-miR-224-5p mmu-miR-23a-3p mmu-miR-23b-3p mmu-miR-23b-5p mmu-miR-24-3p mmu-miR-26a-5p mmu-miR-27a-3p
mmu-miR-27b-3p mmu-miR-290a-5p mmu-miR-291a-3p mmu-miR-291b-3p mmu-miR-292a-5p mmu-miR-294-3p mmu-miR-295-3p mmu-miR-296-3p mmu-miR-297a-5p mmu-miR-297b-3p mmu-miR-298-5p mmu-miR-29b-1-5p mmu-miR-29b-2-5p mmu-miR-29b-3p mmu-miR-29c-3p mmu-miR-301b-3p mmu-miR-302a-3p mmu-miR-302d-3p mmu-miR-3068-5p mmu-miR-3072-3p mmu-miR-3077-3p mmu-miR-3082-3p mmu-miR-3088-3p mmu-miR-3089-5p mmu-miR-3095-5p
mmu-miR-30a-5p mmu-miR-30c-5p mmu-miR-30e-5p mmu-miR-31-5p mmu-miR-3102-3p mmu-miR-3106-5p mmu-miR-320-3p mmu-miR-324-3p mmu-miR-329-3p mmu-miR-330-5p mmu-miR-335-3p mmu-miR-335-5p mmu-miR-339-5p mmu-miR-340-5p mmu-miR-342-3p mmu-miR-342-5p mmu-miR-344f-3p mmu-miR-345-3p mmu-miR-3473c mmu-miR-3475-3p mmu-miR-34a-5p mmu-miR-34b-5p mmu-miR-351-5p mmu-miR-3572-3p mmu-miR-362-3p
mmu-miR-362-5p mmu-miR-370-3p mmu-miR-376b-3p mmu-miR-377-3p mmu-miR-378a-3p mmu-miR-381-3p mmu-miR-3965 mmu-miR-412-3p mmu-miR-425-5p mmu-miR-433-3p mmu-miR-449a-5p mmu-miR-451a mmu-miR-463-3p mmu-miR-466a-3p mmu-miR-466b-3p mmu-miR-466c-3p mmu-miR-466d-3p mmu-miR-466d-5p mmu-miR-466e-3p mmu-miR-466f-3p mmu-miR-466i-3p mmu-miR-466i-5p mmu-miR-466k mmu-miR-466l-3p mmu-miR-466l-5p
mmu-miR-466m-3p mmu-miR-466n-3p mmu-miR-466o-3p mmu-miR-466p-3p mmu-miR-466q mmu-miR-467a-5p mmu-miR-467f mmu-miR-467g mmu-miR-491-5p mmu-miR-495-3p mmu-miR-497b mmu-miR-499-5p mmu-miR-5101 mmu-miR-5114 mmu-miR-5116 mmu-miR-5133 mmu-miR-5135 mmu-miR-539-3p mmu-miR-541-5p mmu-miR-546 mmu-miR-547-3p mmu-miR-590-5p mmu-miR-615-5p mmu-miR-665-3p mmu-miR-666-3p
mmu-miR-669a-3-3p mmu-miR-669a-3p mmu-miR-669b-5p mmu-miR-669c-3p mmu-miR-669f-3p mmu-miR-669m-3p mmu-miR-669o-3p mmu-miR-692 mmu-miR-703 mmu-miR-706 mmu-miR-709 mmu-miR-717 mmu-miR-758-3p mmu-miR-7a-5p mmu-miR-7b-5p mmu-miR-804 mmu-miR-873a-5p mmu-miR-875-5p mmu-miR-878-5p mmu-miR-883a-3p mmu-miR-883a-5p mmu-miR-883b-3p mmu-miR-9-5p mmu-miR-93-5p mmu-miR-99b-5p
